# MSLN

Organism: Homo sapiens
Source: Harmonizome dataset Pathway Commons Protein-Protein Interactions
Set type: interacting protein
Association: protein-protein associations from low-throughput or high-throughput protein-protein interaction data
Measurement: association by data aggregation

mesothelin. This gene encodes a precursor protein that is cleaved into two products, megakaryocyte potentiating factor and mesothelin. Megakaryocyte potentiation factor functions as a cytokine that can stimulate colony formation in bone marrow megakaryocytes. Mesothelian is a glycosylphosphatidylinositol-anchored cell-surface protein that may function as a cell adhesion protein. This protein is overexpressed in epithelial mesotheliomas, ovarian cancers and in specific squamous cell carcinomas. Alternative splicing results in multiple transcript variants.[provided by RefSeq, Apr 2010] (NCBI Entrez Gene Database, 10232)

Genes (13):
- LAMTOR3 (late endosomal/lysosomal adaptor, MAPK and MTOR activator 3)
- MRPL16 (mitochondrial ribosomal protein L16)
- MRPL1 (mitochondrial ribosomal protein L1)
- NDUFB5 (NADH:ubiquinone oxidoreductase subunit B5)
- ZBTB43 (zinc finger and BTB domain containing 43)
- MRM3 (mitochondrial rRNA methyltransferase 3)
- MPV17 (mitochondrial inner membrane protein MPV17)
- ATP6V1A (ATPase H+ transporting V1 subunit A)
- MRPL28 (mitochondrial ribosomal protein L28)
- RALA (RAS like proto-oncogene A)
- CPLANE2 (ciliogenesis and planar polarity effector complex subunit 2)
- NDUFB9 (NADH:ubiquinone oxidoreductase subunit B9)
- MUC16 (mucin 16, cell surface associated)

Link: http://www.ncbi.nlm.nih.gov/gene/10232
